Cell type: Serotonergic neuron, Undefined
Species: Homo sapiens
Database: CellMarker 2.0
Cell Ontology: CL:0000850
Tissue: Undefined
Condition: normal

Marker genes (3):
- PET1: company (PMID )
- Serotonin transporter: company (PMID )
- Tryptophan hydroxylase: company (PMID )
